# positive regulation of cyclin-dependent protein kinase activity (GO:1904031)

Organism: Danio rerio
Source: FishEnrichr library GO Biological Process 2018
Set type: genes annotated to a Gene Ontology biological process

Genes (15):
ccnc, ccnh, ccnk, ccnl1a, ccnl1b, ccnt1, ccnt2a, ccnt2b, ccny, ccnyl1, cdkn1ba, cdkn1bb, cks1b, cks2, her5
